CHRFAM7A (Homo sapiens): relations recorded in MSigDB transcription factor motif sets

CHRFAM7A has its expression controlled by GCM1; RXRB.